# Neonatal onset

Organism: Homo sapiens
Source: DisGeNET, all sources
Class: Finding

Score 0.1 to 0.3 (27):
ACADS AQP2 ARHGDIA ASL ASS1 AVPR2 CYP11B1 CYP11B2 HSPD1 KCNQ2 KRT5 KRT14 LAMB2 RYR1 SCN9A SLC1A2 AKR1D1 STXBP1 CYP7B1 AMACR NDUFAF4 NEUROG3 PIGP GDAP1 HSD3B7
MMAB STING1

UMLS: C1855106
